# Zfp319

Organism: Mus musculus
Source: miEAA, miRTarBase mature

microRNAs (2):
mmu-miR-471-3p, mmu-miR-488-3p
